microRNA: hsa-miR-493-3p
Species: Homo sapiens
Database: ENCORI (starBase), predicted sites supported by Argonaute CLIP-seq

Targets (1170):
YWHAH, SNRNP48, ACER3, YTHDF3, RYR2, MFN2, ELK4, DENND4C, DELE1, PSMA2, SH3RF3, ACTL6A, P2RX5, COPA, NEDD9, CADM4, EFNA1, GNAI2, GLO1, HACD3, DCP2, XPO6, RTN3, INSIG1, PPM1E,
UBE2N, GTF2E2, SMPD1, GNG12, AR, ANKRD1, RALGPS2, KBTBD8, PCDHGA3, AMMECR1, MRI1, SACK1H, SEMA4B, UBE3D, PCDHGA4, SLC6A1, AXL, ZNF770, RAB7A, EDIL3, TXNDC5, SLC35F5, HSPA9, ARID1B, TNFRSF18,
TSHZ1, H3-3B, MOB4, MAP2, LTBP2, MITF, ZNF664, ADNP, SNIP1, ATP10D, TRIB3, RBP4, PABPN1, PEA15, EHD1, NPTX1, ANKRD29, RAB3A, DNASE1, NIN, FAABTP, QKI, SALL1, WEE1, DCAF6,
SAE1, USP25, CDC42SE1, NBN, USP42, CS, SAP130, RGS5, KAT6B, MED6, SRGAP1, CDC50A, TMEM167A, ZNF292, ELF3, TIA1, RAN, AEBP2, GAREM1, PHB1, R3HDM4, OTULINL, DPP6, ERG28, HOXA3,
SET, CCL22, GPRIN1, RAF1, SLC4A10, SLC30A7, LTBP3, ARPP19, TBL1XR1, APEX1, RLIM, TBC1D2B, MEAK7, WDR3, DLX3, RNF4, ME2, SPCS1, XYLT2, HOXC11, PRXL2C, WWP2, FAM120C, NEK6, SMARCE1,
NDUFS1, TRIM8, PRKACB, MTUS1, PTGFRN, TMEM97, EEF1G, RIF1, FHL2, NIPAL3, BRPF3, SELENON, KNSTRN, PCYT1A, SERINC3, CLIP1, SLC25A23, UPF2, RALGDS, KLF6, PDXK, VGLL4, N4BP1, CHIC1, FOXK1,
PCNT, TPP1, DOC2A, PRDX6, WDR1, PRKCH, H6PD, FKBP5, STK35, PRMT5, PMM2, EIF1AD, NF2, MATR3, AL445685.3, RPSA, BTBD1, SERPINH1, PCDHGA12, B3GLCT, GARNL3, ZNF395, MAPK12, RHOC, TP53I11,
KSR2, LIG4, COX7B, AL121758.1, ACVR2B, ACP1, SEC24A, RAB22A, ABI3BP, RASL10B, BMP5, RBFOX1, RCAN2, EPHB6, FUS, SLC2A4, AHSG, NFAT5, CAMLG, AMMECR1L, CCNG2, DAZAP2, TIMP2, SCARB1, UBE2V2,
USP31, TRIM13, PAG1, MAZ, CYP1A1, ILF3, C12orf43, UGCG, IFT22, MEX3A, AMOTL2, DCTD, SMURF1, FOXN3, TMEM222, USP9X, KHDC4, SEPTIN3, MFF, ZNF845, COMMD2, MME, HOXD13, PRKX, FAM107B,
CASP2, GNG4, ETF1, SPDL1, UBAC1, KCNRG, LRR1, RABEP1, DPY30, RTL8C, PCDHGC3, PEG10, NT5E, SH3PXD2A, SLC25A37, BRWD3, SNX30, FSD1L, SH3BP4, SOX4, C3orf52, LITAF, NUDT19, CZIB, ETS1,
HUWE1, MPP7, RHOQ, SYT1, SKI, SP1, MSMO1, FOXO3, CCNG1, ZBTB5, PDE4D, ASAH1, CDC14A, GNG2, HSPA5, CERS6, GFM1, LMLN, ZMPSTE24, TENT5A, PSMD10, PLXNA2, PDIK1L, KMT2E, VTA1,
TUBA1B, SLC1A4, PSMD7, MMD, EHMT1, BMPR2, ZNF555, ORC2, NCOA1, ARRDC3, STX17, PCDHGA6, PCDHGC4, CLDN1, CDH1, RERE, TMEM181, SCYL2, AC087721.2, NUP43, TOR1AIP2, PYGL, PCDHGA1, CYSTM1, CCND1,
ILF2, AURKA, CNOT1, MACROH2A1, CAMKK2, TGM2, CPEB2, KCNJ2, PUS1, TSPYL1, MNT, FNDC3A, SPOPL, IFNAR1, OGDH, THRB, PTBP3, DYNLRB1, METAP2, MID1, PYURF, AK2, TMEM144, LRRC20, DSTYK,
AL162417.1, ZNF740, TLE3, ARF3, NR2F1, ABL1, SAR1A, CDC37, SYNJ2, SUGT1, POLE, IQGAP1, SYNPO, CHD8, OAS2, APC, TES, SYNPO2L, MAPK3, GALNT2, IPO5, PCDHGA7, KCTD12, TRAPPC14, SOX12,
NKAPD1, ZNF652, ANXA7, FOSL2, COMT, GLIS3, LARP4, SOX9, ZBTB4, PPP1CC, CD47, DST, ACTB, ZMYM3, BGN, AK3, LUZP1, STX6, ALG9, STEAP3, LIFR, HNRNPL, GPSM2, DCN, FAM168B,
PCDHGC5, CENPU, USP11, ZDHHC18, PSMF1, TXLNA, SYN1, RTN4, POM121, BCAS3, ICE1, PTCD1, SLAMF1, GNA11, TMEM259, QSOX1, MYO1C, GLI3, TNFRSF12A, CD59, EML4, CFL1, ZC3H11A, PDLIM5, PKIG,
WDR6, CASC3, PCDHGB4, DUSP5, KLC2, VDAC3, NCSTN, BCAT1, TUBA1C, EIF4EBP1, DBF4, SETD5, AFF4, TRIOBP, RETREG2, SPPL3, UBE2R2, SGTB, PRKCI, SRXN1, WNT7B, ACO1, ZNF763, PTTG1IP, CTNND1,
EEF1AKMT3, PPP2R1B, GOLPH3L, CBL, CDK12, PPM1F, FBXW8, PTPN21, PGM2L1, REXO4, PEG3, ATP2B1, CPD, SLC2A14, SUDS3, BICRAL, NUP160, FMNL3, ZNF844, PTMA, AC010132.3, KPNA4, TUSC2, OTUD5, PCOLCE2,
BCL2L2-PABPN1, EIF6, ANTXR1, TRAM2, NAV1, AP001931.2, CDK2, NAB1, SF3A3, MAP3K1, GPATCH8, FLNA, ADNP2, RIOX1, ZBED6, FAM222B, RAB3C, FOXM1, OXNAD1, DAB2, C1orf198, ANP32E, ZDHHC5, ROBO4, UBFD1,
DPY19L1, SULF1, FOXP4, ZNF592, TTC3, MRPL35, DUT, VEGFA, TMEM127, MDFIC, KMT5A, MAP6, APLN, TMBIM6, RAI1, CNTFR, SLC2A3, SRSF11, NUSAP1, LDLR, EIF4G2, ARHGAP35, TRERF1, LONRF1, NGRN,
PDP1, AL138752.2, PIK3R3, MED22, KMT2D, ACSS2, TRAP1, MAPKAP1, LTBR, ANKRD11, PGP, CCDC6, SCRN1, ZMYM4, SKP1, SENP1, SMAD3, ATXN7, ERLIN2, ZNF507, PIGY, PIGS, ROR1, SMOC1, PIAS3,
PPP1R3B, MARCKS, CCDC91, PKM, ZRANB2, SERTAD3, RNF40, MEF2D, REXO2, KLF3, CAB39, ARHGAP5, CDH5, PCDHGA8, ZKSCAN8, INVS, E2F3, RTL8A, CRACR2B, REEP5, UGGT1, BCL2L11, BCL2, INSR, HNRNPA3,
UQCR10, CCSER2, NIPA1, COL5A1, RBP3, FUBP1, SLC31A2, EGR1, ZBTB33, KDM2B, ARL5B, MYH9, CAP1, KDM2A, ATP1A2, GINS1, AFAP1, SUPT16H, IDS, AKAP1, PON2, CACNA1H, RNF169, CTNS, RNF44,
MPZ, DDX3Y, SYT7, POLR1G, CIAO1, LAMC1, LARP1, RIT1, BICD2, FNDC3B, FANCI, PCDHGB6, WFS1, CHTF8, ZNF217, SOCS3, TGFBR3, FBXO41, S100A16, ZCCHC2, RIMOC1, PEX19, SYS1, EBPL, CCDC88A,
NAA30, ANKRD49, RAVER2, RNF215, SPTY2D1, PCDHGA10, KPNB1, ZCCHC14, GIT2, ZC3H14, COTL1, ATP2B4, RAB5B, CYB561A3, CTSB, MTMR2, TAF15, UBE2V1, RHBDF1, KIAA1549, HIF1AN, LRRC40, PIP5K1A, AKAP11, TTL,
TMEM109, KIF2C, ADAMTS9, OTUD4, PDE2A, LRRC8B, CHAC1, SMARCC2, ADAMTS4, CRTAP, RPP25, DUSP6, NAP1L1, HPCA, PUM2, AHSA1, HERC3, GNS, TBL1X, ATG16L1, TTLL12, TOX4, DKK1, RDH11, TSPAN13,
DHCR24, ADAM19, GIPC1, FZD5, PHLPP2, DPY19L3, PISD, TBC1D24, WASF2, PIK3R1, ARHGAP42, RPS23, TMX4, CDC42, AC244197.3, TDP2, GATAD2A, ASB2, CREB3L2, UBXN7, NFASC, PAICS, PTAR1, ZC3H12C, CMTM6,
AARSD1, UTP14C, SAMD4B, PCDHGB2, DNAJB4, FNIP2, HNRNPUL1, RUVBL1, ARFGAP3, VKORC1L1, AC073508.2, EIF1, KANK1, RSPRY1, RAB6A, ZNF391, PCDHGB5, FOXK2, GLB1, VAMP3, DNER, SYNJ1, PRRC2C, MAD2L1, BAZ2A,
UHMK1, RNF139, TMEM147, YWHAZ, GABPA, RASAL2, KCTD17, MRPS34, ENAH, MSI1, IER2, EPS15, AP002990.1, MCRS1, TKT, ZMYND11, IREB2, PSKH1, PLAGL2, MAU2, CDK6, SMARCA5, ZNF441, METAP1, GID4,
PKP4, BACH2, LCOR, AC068946.2, TMEM135, HMGA2, CCPG1, HSPB7, YWHAG, SLC29A2, MEF2C, RNF114, UBE2G1, CCDC86, RAPGEF5, LTAP1, BLMH, IFITM2, TGFBR1, TMX3, LONRF3, TAF5L, RNF217, SLC16A10, CSDE1,
CIC, RPS6KA3, LIPG, OGT, PAWR, RALB, AZIN1, PRR14L, NKX3-2, ZNF107, ONECUT2, RANBP9, MOB3C, MAST4, AC010422.6, ARL2BP, MYADM, BTBD7, POM121C, PCDHGA5, ERGIC1, MYDGF, PSEN1, BIRC5, SEC61A1,
CNOT12, PTPN14, SUSD6, ZFAND5, RMDN3, NEMP1, ABCF2, KRAS, MAP2K3, RNF122, LPIN2, SLC4A7, NLGN2, CDCA4, DIP2C, CHST15, SESN3, ADGRB3, FMR1, ELOVL5, ZNF532, SRPK2, ABHD2, DKC1, VANGL2,
ARL2, DIAPH1, PDHA1, DEXI, THBS1, IRF2, PPM1A, SPRED2, SLC38A1, PHF12, PCDHGB3, AC009879.3, TNFRSF10B, GOLGA3, UBE2K, STARD7, PSME1, RBM22, ATP1B3, UBP1, OLR1, PRKD3, SMC1A, TMEM230, ELMOD1,
MAN2A1, NEFL, BAG1, VGLL3, F3, PIM3, CPLX2, TOMM5, FEM1A, FZD1, EOGT, SACS, MARS1, KPNA1, DNAAF10, JRKL, PEAK1, KHNYN, ZMAT3, SLC23A2, POLR2D, EIF4H, STK40, TTPAL, RBM33,
TP53INP1, OXCT1, HNF4A, SNAPIN, FOXN2, RNF38, PDGFRA, TXNDC12, JARID2, CAMK2D, CNN2, CSTF2, SLC6A8, POLD3, HDAC1, SLC5A3, CTDSP2, ZNF618, VEZT, TNRC6A, SDCBP, RNF152, FNIP1, TRAPPC10, USF3,
SLC35B4, LAPTM4B, HNRNPC, KRT80, SIRPA, ATG9A, FAM168A, RPS6KC1, PRDX3, TGOLN2, DHCR7, USP46, SYNCRIP, OPA3, PXDN, NDUFV3, BRF2, NCBP2, PCSK2, MMS22L, ZNF691, TFPI, SLC6A6, DENND11, ALPP,
PPP1CB, MTMR12, ZNF142, PROM2, SELENOI, PALS1, IGFBP5, MIER1, VXN, JAM3, SECISBP2L, MAVS, FOXP2, PCDH1, PTGES3L-AARSD1, MYO9B, PPM1H, ARHGEF17, TSPYL4, FERMT1, ST13, DENND5B, ACTC1, LIN28B, GLUD1,
HSPA4, SCCPDH, SLC35F1, TRIM44, CALCRL, RTL6, PDHB, AHR, PTPRJ, TGFBR2, ZCCHC24, PNP, RAB11FIP2, LUC7L3, ZNF333, MTARC1, SETD2, PCDHGA11, RPRD2, PIDD1, CEMIP2, MRPL17, ENG, PGK1, EPG5,
TCOF1, PNMA6A, KDSR, MYL6, PAIP2B, RTCB, CLIP2, MAP1B, ESRP2, TBC1D20, SEL1L, RAB31, MYO1E, ZFHX4, ZNF800, ANKS1A, TLCD1, BLOC1S2, PDCD10, CSNK1E, FAF2, TBC1D13, BUB3, TENT2, ALG11,
MED13, MAGT1, NUB1, UBE3A, TUBB4A, COL2A1, GNB5, NAV2, TMEM201, FHIP2A, ZNF3, PXN, RALBP1, MRPL19, ASAP1, MESP1, KDM7A, MLLT3, POLR3D, ZNF827, SLC33A2, CUTC, AC022415.2, ATP2C1, BNIP2,
ATP5MF-PTCD1, NDST1, RGMB, ZBTB34, PPDPF, MLXIP, ARID5B, CAMKK1, DNAJC5, SLC20A2, MIDN, SNX5, BICRA, SRD5A1, BMF, VPS35, SEC24C, PCDHGA9, ABHD4, POLR2M, CHERP, GOLPH3, TRRAP, SLAMF6, MAPKAPK2,
TP53INP2, GPD2, G3BP1, TMEM18, GNAS, UBE2I, NKX2-2, EID1, AC091167.2, DCAF7, EIF4A1, LIMA1, RBM47, INO80D, SENP3-EIF4A1, CETN3, CHD4, TEX261, KPNA6, BSDC1, PGS1, NFYA, CCDC25, EPAS1, FAM3C,
SNX19, SLC71A2, ANKRD52, SOCS1, SLC9A8, SYNE3, TFRC, UPF1, CAVIN1, CPLX1, MMP2, PDIA4, CALM1, GPM6A, CORO1B, CELSR3, PATL1, GCOM1, POU2F1, HSPH1, TSTD2, PCSK9, CDKN1A, GDF15, MPZL1,
ASH1L, FOXJ3, UBQLN2, SRL, ARF1, DERPC, SREK1IP1, MTF1, PEDS1-UBE2V1, IGF1R, ZNF490, ADD2, NR4A1, AC008770.4, AKAP13, ZNF134, RSL1D1, CDS2, PCDHGB1, BLTP3A, EIF2AK1, RRBP1, TNRC6B, MRTFB, EFHD2,
FJX1, B4GALT1, CD93, APEX2, CERK, TM2D2, TRUB1, LGALS3BP, TXNIP, MREG, EIF3B, MADD, ITGAV, TNPO2, COQ9, RAC1, HMGCR, TBC1D5, RTL8B, CTDSP1, EPHA2, GMPR2, BLOC1S5-TXNDC5, LATS2, LMO4,
KMT2C, BCL7A, BABAM1, MAP3K2, NRARP, EARS2, PCDHGB7, STRN, DDI2, LIMD1, KDM6A, PPP2R2C, PLCL1, SUPT5H, SLC7A1, GATAD2B, ERCC8, TUBB6, STK38L, CELF1, RABGAP1, SESN2, PPP6C, ADCY3, SLC7A5,
TMED10, TMEM69, ASCC2, VMA21, CHPT1, SRF, ARHGEF39, ZDHHC9, OPA1, SGO2, PCDHGA2, GFOD1, TRIM36, HECTD3, GUCD1, POLDIP3, HNRNPU, CREBRF, ZBTB44, CD36
